Organism: Homo sapiens
Source: miEAA, NPInter mature

microRNAs (147):
- hsa-miR-16-2-3p
- hsa-miR-520d-3p
- hsa-miR-296-3p
- hsa-miR-224-5p
- hsa-miR-615-3p
- hsa-miR-141-3p
- hsa-miR-3136-5p
- hsa-miR-1260b
- hsa-miR-15a-3p
- hsa-miR-628-3p
- hsa-miR-3150a-3p
- hsa-miR-1271-5p
- hsa-miR-1288-3p
- hsa-miR-107
- hsa-miR-125b-5p
- hsa-miR-370-3p
- hsa-miR-412-3p
- hsa-miR-361-3p
- hsa-miR-4287
- hsa-miR-3128
- hsa-miR-6504-3p
- hsa-miR-34c-3p
- hsa-miR-581
- hsa-miR-548e-3p
- hsa-miR-3175
- hsa-miR-501-3p
- hsa-miR-25-3p
- hsa-miR-93-3p
- hsa-miR-3169
- hsa-miR-3118
- hsa-miR-605-5p
- hsa-miR-4262
- hsa-miR-548f-3p
- hsa-miR-499a-3p
- hsa-miR-382-5p
- hsa-miR-516a-3p
- hsa-miR-3199
- hsa-miR-200a-3p
- hsa-miR-623
- hsa-miR-544b
- hsa-miR-664a-3p
- hsa-miR-205-3p
- hsa-miR-181c-3p
- hsa-miR-18a-3p
- hsa-miR-181a-3p
- hsa-miR-24-2-5p
- hsa-miR-1257
- hsa-miR-668-3p
- hsa-miR-134-5p
- hsa-miR-211-3p
- hsa-miR-421
- hsa-miR-1324
- hsa-miR-589-3p
- hsa-miR-519e-3p
- hsa-miR-587
- hsa-miR-500b-5p
- hsa-miR-424-3p
- hsa-miR-877-3p
- hsa-miR-212-3p
- hsa-miR-147a
- hsa-miR-204-5p
- hsa-miR-217-5p
- hsa-miR-1323
- hsa-miR-645
- hsa-miR-195-3p
- hsa-miR-17-3p
- hsa-miR-767-3p
- hsa-miR-646
- hsa-miR-32-3p
- hsa-miR-143-3p
- hsa-miR-943
- hsa-miR-3138
- hsa-miR-758-3p
- hsa-miR-570-3p
- hsa-miR-103a-2-5p
- hsa-miR-182-3p
- hsa-miR-132-3p
- hsa-miR-3064-3p
- hsa-miR-3126-3p
- hsa-miR-1260a
- hsa-miR-144-3p
- hsa-miR-219a-5p
- hsa-miR-216a-3p
- hsa-miR-338-3p
- hsa-miR-1275
- hsa-miR-556-3p
- hsa-miR-1269a
- hsa-miR-516b-3p
- hsa-miR-532-3p
- hsa-miR-2052
- hsa-miR-18b-3p
- hsa-miR-3144-3p
- hsa-miR-96-3p
- hsa-miR-1246
- hsa-miR-149-3p
- hsa-miR-601
- hsa-miR-4271
- hsa-miR-548o-3p
- hsa-miR-579-3p
- hsa-miR-329-3p
- hsa-miR-181d-5p
- hsa-miR-24-1-5p
- hsa-miR-20b-3p
- hsa-miR-548a-3p
- hsa-miR-181b-5p
- hsa-miR-190a-5p
- hsa-miR-548c-3p
- hsa-miR-29b-1-5p
- hsa-miR-4290
- hsa-miR-4258
- hsa-miR-942-5p
- hsa-miR-2110
- hsa-miR-138-2-3p
- hsa-miR-362-3p
- hsa-miR-497-3p
- hsa-miR-92b-3p
- hsa-miR-629-3p
- hsa-miR-362-5p
- hsa-miR-548g-3p
- hsa-miR-4278
- hsa-miR-105-3p
- hsa-miR-4782-5p
- hsa-miR-3117-3p
- hsa-miR-15b-3p
- hsa-miR-16-1-3p
- hsa-miR-211-5p
- hsa-miR-136-3p
- hsa-miR-524-3p
- hsa-miR-513a-3p
- hsa-miR-1236-3p
- hsa-miR-503-5p
- hsa-miR-367-3p
- hsa-miR-1912-3p
- hsa-miR-92a-1-5p
- hsa-miR-4261
- hsa-miR-543
- hsa-miR-625-3p
- hsa-miR-496
- hsa-miR-939-5p
- hsa-miR-204-3p
- hsa-miR-335-3p
- hsa-miR-188-3p
- hsa-miR-363-3p
- hsa-miR-515-3p
- hsa-miR-340-5p
- hsa-miR-597-5p
- hsa-miR-548x-3p

microRNA set: TAF15
